Organism: Caenorhabditis elegans
Source: Gene Ontology annotations
Aspect: molecular function
Evidence codes: EXP inferred from experiment; IBA biological aspect of ancestor; IDA direct assay; IEA electronic annotation; IKR key residues; IMP mutant phenotype; ISS sequence or structural similarity; TAS traceable author statement

Genes annotated directly (8):
- cdc-14: enables, TAS PMID:12213836; TAS PMID:15247923; IEA
- clr-1: enables, EXP PMID:9585503; IEA; IBA
- daf-18: enables, IMP (has input vab-1) PMID:19853560; IEA; IBA
- dep-1: enables, EXP PMID:28135265; IEA; IBA
- eya-1: enables, IEA; IBA; ISS PMID:16154558
- ptp-3: enables, IDA (has input mig-13) PMID:32513699; IEA; ISS; IBA
- ptp-4A2: enables, IBA; IEA
- tns-1 (Tensin homolog): enables, IEA; ISS

Genes annotated directly: enables, IEA; IBA (22):
- C16A3.2 (protein-tyrosine-phosphatase)
- C33F10.8
- cdc-25.1
- cdc-25.2
- cdc-25.3
- cdc-25.4
- egg-4
- egg-5
- F20H11.4
- F35C11.2
- M04G7.2
- M05D6.3
- ptp-1
- ptpn-22 (Protein-tyrosine-phosphatase)
- ptrg-1
- T28F4.3
- Y39A3A.4
- Y48G9A.9
- Y54F10BM.3
- Y71G12B.31
- Y94H6A.7
- ZK616.65

Genes annotated directly: enables, IEA (75):
K09F6.3, ptp-8, ptp-5.1, moa-1, pph-2, F38H4.4, C17H12.3, F26A3.4, pph-7, ZK354.8, C46A5.1, F55F8.7, Y80D3A.8, W01B6.6, Y113G7C.1, W03F11.4, F28C6.8, F47B3.7, C02B10.6, pir-2, F25H5.7, egg-3, F10G8.1, ZK809.1, C33H5.16,
F36H12.10, ptp-10, lip-1, vhp-1, Y22D7AR.7, Y116A8C.37, C50F2.5, Y69A2AR.19, F57H12.5, hpo-7, C07E3.4, Y54F10BM.13, M05B5.1, ptp-5.3, ida-1, F47B3.2, B0280.11, F47B3.6, M01A12.4, F13D11.3, R10F2.6, T27A3.5, Y48G1C.5, ZK484.7, C17H12.5,
C04F12.8, ptp-5.2, T04F3.3, F42C5.5, C15H7.3, C55B7.3, C24F3.2, C18E9.7, Y62F5A.10, ptp-2, F40G12.10, F36H1.3, K07F5.6, VW02B12L.2, T22C1.8, F47B3.1, spe-54, T13H5.1, R155.3, K07F5.8, C48B6.4, B0207.1, Y39B6A.30, C43E11.5, F54F12.1

Shown not to apply (2):
- eak-6: enables, IDA PMID:16839187
- sdf-9 (Protein sdf-9): enables, IKR PMID:16839187

GO term: protein tyrosine phosphatase activity
Catalysis of the reaction: protein tyrosine phosphate + H2O = protein tyrosine + phosphate.
Identifier: GO:0004725
Parent terms: is a phosphoprotein phosphatase activity
Child terms with annotated genes: non-membrane spanning protein tyrosine phosphatase activity (2); transmembrane receptor protein tyrosine phosphatase activity (3); MAP kinase tyrosine phosphatase activity (2)
